Organism: Caenorhabditis elegans
Source: WormEnrichr library Anatomic Associations WormBase 2018
Set type: genes associated with an anatomical structure

Genes (17):
bnc-1, cho-1, ddr-2, del-1, fax-1, flp-11, glr-4, inx-8, madd-4, ser-2, sng-1, sup-1, syg-1, unc-17, unc-3, unc-4, unc-8

Gene set: SABVR(WBbt:0004997)
